# TG(24:0/22:2(13Z,16Z)/20:3n6)

Organism: Homo sapiens
Source: Harmonizome dataset HMDB Metabolites of Enzymes
Set type: metabolite
Association: protein-metabolite associations by manual literature curation
Measurement: association by literature curation

Genes (34):
APOA1 APOA4 APOA5 APOB APOC3 APOE CD36 CEL CES1 CETP CPT1A CPT1B CPT2 DGAT1 DGAT2 LIPA LIPC LIPE LIPF LIPG LPL MGLL MOGAT1 MOGAT2 MOGAT3
MTTP P4HB PLB1 PNLIP PNLIPRP1 PNLIPRP2 PNPLA3 PNPLA4 SLC27A1

Link: http://www.hmdb.ca/metabolites/HMDB47497
